Corpus callosum agenesis
Homo sapiens, Enrichr library Rare Diseases AutoRIF Gene Lists

Set type: genes associated with a disease
Resource: https://amp.pharm.mssm.edu/geneshot/

Genes (147):
DCC, F3, GAS1, PTER, GLI2, NFIA, PAX9, NTN1, PDHA1, RAB3GAP1, OFD1, RAN, NODAL, F2, SPG11, C6, CHIA, DDN, DHCR7, DHCR24, POLE, DCX, L1CAM, EMX2, PRKD1,
PDC, WNT1, BCR, SMAD2, GPSM2, WNT3, REN, GFAP, MAL, GAL, CA1, ZIC1, PTCH1, FOXC1, CDC42, BMP4, ANG, PMS2, TUBB2A, AKT3, CRIPTO, SOX2, CHAT, TUBA8, FOXA2,
ZEB1, SHH, MED12, FLNA, NKX2-1, DISP1, TUBB2B, HP, PALM, FGF8, CREBBP, RB1, AIDA, TF, TGIF1, FGFR1, OTX2, ARHGAP6, STXBP1, CDON, POR, TRIO, INS, RHO, TUBB,
LUM, KCNQ2, SLC12A6, ARID1B, EPG5, PAX6, BOC, POMC, NFIC, EN2, HCCS, SLIT2, STS, MECP2, C3, ZIC3, SNRPN, SIX3, SMS, DAB1, YWHAE, TGIF2, HESX1, PAX2, STRADA,
TG, MID1, BAD, ZIC2, KAT6B, LARS1, FOXG1, DLL1, RELN, HNRNPU, SMO, MSH2, KY, LRP2, KIF7, ABCA4, SPG7, TUBG1, NFIB, BMP2, NFIX, STIL, PAFAH1B1, STAM, CDKL5,
EMX1, NF2, GPI, VAX1, SATB2, APP, ZBTB18, NDE1, MSC, TUBB3, FAS, GLI3, ZEB2, FGFR3, TUBA1A, GLI1, FGFR2, DISC1, ZIC5, CFC1, MARCO, ARX
